Organism: Mus musculus (genes given as human orthologs)
Source: Harmonizome dataset MPO Gene-Phenotype Associations
Set type: phenotype
Association: gene-phenotype associations from phenotyping studies of knockout mice
Measurement: association by various assays depending on phenotype

Genes (23):
- DLL1 (delta like canonical Notch ligand 1)
- NPY2R (neuropeptide Y receptor Y2)
- PTBP2 (polypyrimidine tract binding protein 2)
- SMO (smoothened, frizzled class receptor)
- CNTF (ciliary neurotrophic factor)
- GAS1 (growth arrest specific 1)
- FST (follistatin)
- KIF20B (kinesin family member 20B)
- ERBB2 (erb-b2 receptor tyrosine kinase 2)
- DMRTA2 (DMRT like family A2)
- PTF1A (pancreas associated transcription factor 1a)
- NKX2-8 (NK2 homeobox 8)
- PSEN1 (presenilin 1)
- NEUROG2 (neurogenin 2)
- JAG1 (jagged canonical Notch ligand 1)
- CCKAR (cholecystokinin A receptor)
- LMX1B (LIM homeobox transcription factor 1 beta)
- NEIL3 (nei like DNA glycosylase 3)
- DAGLA (diacylglycerol lipase alpha)
- NPY1R (neuropeptide Y receptor Y1)
- PHOX2B (paired like homeobox 2B)
- NES (nestin)
- TP53 (tumor protein p53)

Gene set: decreased neuronal precursor cell number
reduced number of the neuroblast embryonic cells that develop into nerve cells or neurons (Mammalian Phenotype Ontology, MP_0004981)
Link: http://www.informatics.jax.org/searches/Phat.cgi?id=MP:0004981
